# complement component C1q complex binding

Organism: Macaca mulatta
Source: Gene Ontology annotations
Aspect: molecular function
Evidence codes: IBA biological aspect of ancestor; IEA electronic annotation

Binding to a C1q complex, a component of the classical complement cascade.

Genes annotated directly (3):
- APCS (amyloid P component, serum): enables, IBA; IEA
- CRP (C-reactive protein): enables, IBA; IEA
- PTX3 (pentraxin 3): enables, IBA; IEA

Genes annotated directly: enables, IEA (4):
- C1QBP (complement C1q binding protein)
- CALR (calreticulin)
- CD93 (CD93 molecule)
- MEGF10 (multiple EGF like domains 10)

Identifier: GO:0001849
Parent terms: is a opsonin binding; is a complement binding; is a protein-containing complex binding
